# GOBP_REGULATION_OF_HYDROGEN_PEROXIDE_MEDIATED_PROGRAMMED_CELL_DEATH

Organism: Mus musculus
Source: MSigDB 2026.2.Mm, GO biological process

regulation of hydrogen peroxide-mediated programmed cell death

Members (18):
- Foxp1 (forkhead box P1)
- Park7 (Parkinson disease (autosomal recessive, early onset) 7)
- Foxo3 (forkhead box O3)
- Hgf (hepatocyte growth factor)
- Pink1 (PTEN induced putative kinase 1)
- Met (met proto-oncogene, receptor tyrosine kinase)
- Ddr2 (discoidin domain receptor family, member 2)
- Hsph1 (heat shock 105kDa/110kDa protein 1)
- Rack1 (receptor for activated C kinase 1)
- Akt1 (Akt serine/threonine kinase 1)
- Hk3 (hexokinase 3)
- Glrx (glutaredoxin)
- Car3
- Endog (endonuclease G)
- Pawr (pro-apoptotic WT1 regulator)
- Ep300 (E1A binding protein p300)
- Trap1 (TNF receptor-associated protein 1)
- Foxa1 (forkhead box A1)

Exact source: GO:1901298
